Organism: Homo sapiens
Source: Enrichr library DisGeNET
Set type: genes associated with a disease
Resource: https://www.disgenet.org

Genes (55):
ABCB1, ADCY9, ANXA2, BCL2, BCL2L11, CASP1, CDKN1C, CIB2, CYP3A5, CYP3A7, DPT, ENO2, FKBP5, FOS, FOSB, GRP, HDAC2, HSP90AB1, IL7, IL7R, JAG1, JUN, JUNB, JUND, KMT2A,
KRT20, MAPK8, MCL1, MIF, MIR128-2, MIR142, MIR182, MIR221, MS4A1, MSH6, MYBBP1A, NCOA2, NLRP3, NR3C1, NR3C2, PELP1, PIK3CA, PIK3CB, PIK3CD, PIK3CG, POMC, S100A8, S100A9, SET, SMARCA1,
SRC, SRSF9, TBC1D9, TBL1XR1, TOP2A

Gene list: Glucocorticoid Receptor Deficiency
